microRNA set: GO0001961 positive regulation of cytokine mediated signaling pathway
Species: Homo sapiens
Database: miEAA, miRWalk GO mature

microRNAs (10):
- hsa-miR-193b-3p
- hsa-miR-1-3p
- hsa-miR-7-5p
- hsa-miR-744-5p
- hsa-miR-98-5p
- hsa-miR-199b-5p
- hsa-miR-124-3p
- hsa-miR-34a-5p
- hsa-miR-155-5p
- hsa-miR-375-3p
